ncRNA metabolic process (GO:0034660)
Caenorhabditis elegans, WormEnrichr library Coexpression Predicted GO Biological Process 2018

Set type: genes predicted for the term from their co-expression with genes already linked to it

Genes (168):
aap-1, algn-8, ani-2, apc-1, apc-17, aspm-1, athp-2, atl-1, atm-1, bmk-1, C17G10.1, cas-2, catp-6, cdk-2, cdt-2, cec-10, cep-1, cin-4, cku-70, clk-2, coh-3, coh-4, cpb-3, csp-1, csr-1,
cua-1, cyp-31A3, czw-1, dcr-1, ddb-1, dhc-1, dna-2, dog-1, drh-3, drp-1, ect-2, eel-1, egl-45, ego-1, elli-1, elpc-1, eri-1, F25G6.9, F26F2.7, F44E7.4, F52C6.3, F56D2.2, fbf-2, fcd-2, fln-1,
gcn-2, gla-3, glp-1, gly-14, got-2.1, gro-1, hcp-1, hcp-2, hcp-4, him-1, him-17, him-3, him-6, hira-1, hrde-1, htp-3, imb-3, immt-2, ints-1, ints-2, ipla-3, isw-1, K12D12.5, klp-18, klp-19,
let-363, let-99, lex-1, mdf-1, mel-28, mes-3, mes-4, met-2, mlst-8, mog-7, mre-11, msh-2, msh-5, msh-6, mtk-1, mtm-1, mtr-4, mus-101, mut-14, mut-7, nmy-2, nos-1, npp-10, npp-14, npp-15,
npp-21, npp-3, npp-6, nrde-1, nrde-2, ntl-2.2, ocrl-1, parg-1, pash-1, pgap-1, pigg-1, plk-2, pold-1, pole-1, polq-1, ppw-1, prde-1, prmt-5, psme-4, puf-8, R05D3.12, rad-50, rcor-1, rde-1, rec-8,
rga-3, rict-1, rme-2, rod-1, rpl-11.1, rpn-2, rrf-3, rtel-1, sart-3, scc-1, sdha-2, sep-1, set-9, shq-1, sin-3, smc-4, smg-3, smgl-1, smgl-2, spd-1, spd-5, such-1, tat-3, tbcd-1, tbck-1,
thoc-2, tim-1, toe-1, tpp-2, trr-1, ubr-1, ubr-5, vps-18, wago-4, wee-1.3, wrn-1, xpc-1, xpf-1, Y54E10A.11, Y57A10A.31, znfx-1, zwl-1, zyg-9
